microRNA set: GO0005615 extracellular space
Species: Mus musculus
Database: miEAA, miRWalk GO mature

microRNAs (78):
mmu-miR-204-5p, mmu-miR-93-5p, mmu-miR-294-3p, mmu-miR-136-5p, mmu-miR-297a-5p, mmu-miR-132-3p, mmu-miR-301b-3p, mmu-miR-291a-3p, mmu-miR-298-5p, mmu-miR-22-3p, mmu-miR-669b-5p, mmu-miR-320-3p, mmu-miR-425-5p, mmu-miR-223-3p, mmu-mir-132, mmu-miR-29b-3p, mmu-miR-292a-3p, mmu-miR-20a-5p, mmu-miR-1a-3p, mmu-miR-24-3p, mmu-miR-27b-3p, mmu-miR-340-5p, mmu-miR-146b-5p, mmu-miR-149-5p, mmu-miR-222-3p,
mmu-miR-351-5p, mmu-miR-449a-5p, mmu-miR-29c-3p, mmu-miR-181a-5p, mmu-miR-19b-3p, mmu-miR-155-5p, mmu-miR-125b-5p, mmu-miR-26a-5p, mmu-miR-27a-3p, mmu-miR-7b-5p, mmu-miR-451a, mmu-miR-138-5p, mmu-miR-122-5p, mmu-miR-21a-5p, mmu-miR-503-5p, mmu-miR-17-5p, mmu-miR-9-5p, mmu-let-7a-5p, mmu-miR-293-3p, mmu-miR-31-5p, mmu-miR-101b-3p, mmu-miR-190a-5p, mmu-miR-295-3p, mmu-miR-494-3p, mmu-miR-212-3p,
mmu-miR-467b-5p, mmu-miR-184-3p, mmu-miR-362-5p, mmu-miR-221-3p, mmu-miR-30e-5p, mmu-miR-34b-5p, mmu-miR-146a-5p, mmu-miR-541-5p, mmu-miR-382-3p, mmu-miR-29a-3p, mmu-mir-483, mmu-miR-15a-5p, mmu-miR-124-3p, mmu-miR-758-3p, mmu-miR-676-3p, mmu-miR-142a-3p, mmu-miR-20b-5p, mmu-miR-106b-5p, mmu-miR-143-3p, mmu-let-7b-5p, mmu-miR-290a-3p, mmu-miR-16-5p, mmu-miR-324-3p, mmu-miR-140-5p, mmu-miR-150-5p,
mmu-miR-466l-3p, mmu-miR-29b-1-5p, mmu-miR-375-3p
